# GO0044130 negative regulation of growth of symbiont in host

Organism: Mus musculus
Source: miEAA, miRWalk GO mature

microRNAs (15):
mmu-miR-124-3p, mmu-miR-125b-5p, mmu-miR-146a-5p, mmu-miR-15a-5p, mmu-miR-181a-5p, mmu-miR-22-3p, mmu-miR-223-3p, mmu-miR-297a-5p, mmu-miR-298-5p, mmu-miR-351-5p, mmu-miR-466l-3p, mmu-mir-483, mmu-miR-541-5p, mmu-miR-7b-5p, mmu-miR-9-5p
